Organism: Mus musculus
Source: TFLink, small- and large-scale evidence (part 1 of 3)

Targets (9194):
1110004F10Rik, 1700006A11Rik, 1700056E22Rik, 1700064H15Rik, 1700069L16Rik, 1700102P08Rik, 1700109H08Rik, 1810024B03Rik, 1810049J17Rik, 1810062G17Rik, 2010109A12Rik, 2310022A10Rik, 2310033P09Rik, 2310034G01Rik, 2310057M21Rik, 2410002F23Rik, 2610008E11Rik, 2700049A03Rik, 3110070M22Rik, 4921504E06Rik, 4921508M14Rik, 4930432M17Rik, 4930469K13Rik, 4930503L19Rik, 4930518I15Rik,
4930519G04Rik, 4930519P11Rik, 4930522L14Rik, 4930523C07Rik, 4930524J08Rik, 4930535I16Rik, 4930553M12Rik, 4930558K02Rik, 4930564D02Rik, 4930579F01Rik, 4931422A03Rik, 4933406P04Rik, 4933424G06Rik, 4933427D14Rik, 4933428G20Rik, 4933430I17Rik, 5730522E02Rik, 5730596B20Rik, 6030452D12Rik, 6330409D20Rik, 6430548M08Rik, 6430550D23Rik, 8030441M13Rik, 9130008F23Rik, 9130230L23Rik,
9430015G10Rik, 9430069I07Rik, 9430097D07Rik, 9530068E07Rik, 9930022D16Rik, 9930111J21Rik2, A030005K14Rik, A130057D12Rik, A330017A19Rik, A430033K04Rik, A530064D06Rik, A530084C06Rik, A630001G21Rik, A630095N17Rik, A730061H03Rik, A730071L15Rik, A830005F24Rik, A930002H24Rik, A930003A15Rik, A930009A15Rik, A930033H14Rik, AA474408, Aaas, Aacs, Aagab,
Aamp, Aar2, Aars1, Aars2, Aarsd1, Aasdh, Aasdhppt, Aatf, Aatk, AB124611, Abca1, Abca17, Abca2, Abca3, Abca6, Abcb10, Abcb1a, Abcb4, Abcb6, Abcb8, Abcc1, Abcc10, Abcc12, Abcc2, Abcc4,
Abcc5, Abcd1, Abcd3, Abce1, Abcf3, Abcg2, Abcg4, Abcg8, Abhd10, Abhd11, Abhd12, Abhd13, Abhd17b, Abhd17c, Abhd18, Abhd2, Abhd3, Abhd4, Abhd5, Abhd6, Abhd8, Abi1, Abi3, Abitram, Abl1,
Abl2, Ablim2, Abr, Abraxas1, Abraxas2, Abt1, Abtb2, Abtb3, Acaa1a, Acaa2, Acaca, Acacb, Acad10, Acad11, Acad12, Acad9, Acadl, Acadm, Acadsb, Acap1, Acap2, Acap3, Acat2, Acbd3, Acbd4,
Acbd5, Acbd6, Accs, Acd, Acer2, Acer3, Ache, Acin1, Ackr2, Acly, Aco1, Aco2, Acod1, Acot11, Acot13, Acot2, Acot7, Acot8, Acot9, Acox1, Acox3, Acp2, Acp4, Acp6, Acsl1,
Acsl3, Acsm1, Acss1, Acss2, Actb, Actg1, Actg2, Actl6a, Actn1, Actn4, Actr1a, Actr1b, Actr2, Actr3, Actr3b, Actr6, Actr8, Acvr1, Acvr1b, Acvr2a, Acvrl1, Acyp1, Adam15, Adam17, Adam19,
Adam28, Adam3, Adam32, Adam34, Adam34l, Adam9, Adamts12, Adamts6, Adamts7, Adamtsl4, Adamtsl5, Adap1, Adar, Adarb1, Adat1, Adat3, Adck1, Adck2, Adcy10, Adcy3, Adcy7, Adcy9, Add1, Add3, Adgb,
Adgra3, Adgre1, Adgre4, Adgre5, Adgrf1, Adgrf2, Adgrg5, Adgrg6, Adgrl2, Adgrl3, Adh5, Adhfe1, Adi1, Adipoq, Adipor1, Adipor2, Adk, Adnp, Adnp2, Ado, Adora3, Adpgk, Adprh, Adprm, Adprs,
Adra1a, Adrb2, Adrm1, Adsl, Adss1, Aebp2, Afap1l1, Afdn, Aff1, Aff4, Afg2a, Afg3l1, Afg3l2, Aftph, Agap3, Agbl2, Agbl3, Agfg1, Agk, Agl, Agmo, Ago1, Ago2, Ago3, Ago4,
Agpat1, Agpat2, Agpat3, Agpat4, Agpat5, Agps, Agrn, Agtpbp1, Ahctf1, Ahcyl1, Ahcyl2, Ahdc1, Ahi1, Ahrr, Ahsa1, Ahsa2, Ahsg, Aicda, Aida, Aif1, Aifm2, Aig1, Aim2, Aimp1, Aip,
Aire, Airim, Ak1, Ak3, Ak6, Ak8, Akain1, Akap10, Akap11, Akap13, Akap8, Akap8l, Akap9, Akip1, Akirin1, Akna, Akr1a1, Akr1b1, Akr7a5, Akt1, Akt1s1, Akt2, Akt3, Aktip, Alad,
Alas1, Alcam, Aldh16a1, Aldh18a1, Aldh1b1, Aldh2, Aldh3a2, Aldh3b1, Aldh6a1, Aldh9a1, Aldoa, Aldoart1, Aldoc, Alg1, Alg11, Alg13, Alg2, Alg3, Alg5, Alg8, Alg9, Alkbh1, Alkbh3, Alkbh5, Alkbh6,
Alkbh7, Alms1, Alox5, Alox5ap, Aloxe3, Alpk1, Alpl, Als2cl, Alyref, Alyref2, Alyreffm1, Ambp, Ambra1, Amd1, Amdhd1, Amdhd2, Amfr, Amhr2, Ammecr1, Ammecr1l, Amotl1, Amotl2, Ampd2, Ampd3, Amz1,
Amz2, Anapc1, Anapc10, Anapc11, Anapc13, Anapc15, Anapc16, Anapc2, Anapc4, Anapc5, Anapc7, Angel2, Angpt1, Angptl3, Ank, Ank1, Ank2, Ank3, Ankdd1b, Ankef1, Ankfy1, Ankhd1, Ankib1, Ankle2, Ankmy2,
Ankra2, Ankrd12, Ankrd13a, Ankrd13c, Ankrd16, Ankrd17, Ankrd22, Ankrd24, Ankrd26, Ankrd34a, Ankrd37, Ankrd40, Ankrd40cl, Ankrd42, Ankrd44, Ankrd48, Ankrd50, Ankrd52, Ankrd54, Ankrd60, Ankrd68, Anks1, Anks3, Ankzf1, Anln,
Ano1, Ano10, Ano6, Anp32a, Anp32b, Anp32e, Anpep, Antxr2, Anxa1, Anxa11, Anxa2, Anxa3, Anxa4, Anxa5, Anxa6, Aoah, Aoc1, Aox1, Aox4, Ap1ar, Ap1g1, Ap1m1, Ap1s1, Ap1s2, Ap2a1,
Ap2a2, Ap2b1, Ap2m1, Ap2s1, Ap3b1, Ap3m1, Ap3m2, Ap3s1, Ap3s2, Ap4e1, Ap4m1, Ap4s1, Ap5b1, Ap5m1, Ap5s1, Ap5z1, Apaf1, Apba1, Apbb1, Apbb1ip, Apbb2, Apbb3, Apc, Apeh, Apex1,
Aph1a, Aph1b, Aph1c, Api5, Aplp2, Apmap, Apoa2, Apob, Apobec1, Apobec3, Apobr, Apod, Apoe, Apol6, Apol7c, Apoo, App, Appbp2, Appl1, Appl2, Aprt, Aptx, Aqp11, Aqp3, Aqp5,
Arap1, Arap2, Arap3, Arb2a, Arc, Arel1, Arf1, Arf2, Arf3, Arf4, Arf5, Arfgap1, Arfgap2, Arfgef1, Arfgef2, Arfip1, Arfip2, Arfrp1, Arg1, Arg2, Arhgap10, Arhgap11a, Arhgap12, Arhgap17, Arhgap18,
Arhgap20, Arhgap21, Arhgap22, Arhgap23, Arhgap24, Arhgap25, Arhgap27, Arhgap28, Arhgap29, Arhgap30, Arhgap31, Arhgap35, Arhgap4, Arhgap40, Arhgap42, Arhgap45, Arhgap6, Arhgap9, Arhgdia, Arhgdib, Arhgef1, Arhgef10, Arhgef10l, Arhgef11, Arhgef12,
Arhgef15, Arhgef18, Arhgef19, Arhgef2, Arhgef37, Arhgef39, Arhgef40, Arhgef6, Arhgef7, Arid1a, Arid1b, Arid2, Arid3b, Arid4a, Arid4b, Arid5a, Arih1, Arih2, Ark2n, Arl1, Arl10, Arl11, Arl14ep, Arl15, Arl16,
Arl2, Arl2bp, Arl3, Arl4a, Arl4c, Arl4d, Arl5a, Arl5b, Arl6, Arl6ip1, Arl6ip4, Arl6ip6, Arl8a, Arl8b, Armc3, Armc5, Armc6, Armc7, Armc8, Armc9, Armcx1, Armcx6, Arnt, Arpc1b, Arpc2,
Arpc3, Arpc5, Arpc5l, Arpin, Arpp19, Arpp21, Arrb1, Arrb2, Arrdc1, Arrdc2, Arrdc3, Arrdc4, Arsg, Arsi, Artn, Arv1, Asah1, Asap1, Asb1, Asb11, Asb13, Asb15, Asb2, Asb3, Asb6,
Asb7, Asb8, Ascc1, Ascc2, Ascc3, Asf1a, Asf1b, Asgr2, Ash1l, Ash2l, Asic1, Asic3, Asl, Asns, Asnsd1, Asph, Asphd1, Aspscr1, Asrgl1, Aste1, Astl, Asxl2, Asxl3, Asz1, Atad1,
Atad2, Atad3a, Atcay, Ate1, Atf1, Atf2, Atf3, Atf4, Atf5, Atf6, Atf7, Atf7ip, Atg10, Atg101, Atg12, Atg13, Atg16l1, Atg16l2, Atg4a, Atg4b, Atg4c, Atg4d, Atg5, Atg7, Atg9a,
Atg9b, Atic, Atl1, Atl2, Atl3, Atm, Atn1, Atoh8, Atosa, Atosb, Atp10d, Atp11a, Atp11b, Atp11c, Atp13a2, Atp13a3, Atp13a4, Atp1a1, Atp1a2, Atp1a3, Atp1b3, Atp23, Atp2a2, Atp2b1, Atp2c1,
Atp4a, Atp5f1a, Atp5f1b, Atp5f1c, Atp5f1d, Atp5if1, Atp5mc1, Atp5mc3, Atp5me, Atp5mf, Atp5mj, Atp5mk, Atp5pb, Atp5pd, Atp5pf, Atp5po, Atp6ap1, Atp6ap2, Atp6v0a1, Atp6v0a2, Atp6v0b, Atp6v0c, Atp6v0d1, Atp6v0d2, Atp6v0e,
Atp6v1a, Atp6v1b2, Atp6v1c1, Atp6v1c2, Atp6v1d, Atp6v1f, Atp6v1g1, Atp6v1h, Atp7a, Atp7b, Atp8a1, Atp8b2, Atp8b4, Atp8b5, Atp9a, Atp9b, Atpaf1, Atpaf2, Atpsckmt, Atr, Atraid, Atrip, Atrn, Atrnl1, Atxn10,
Atxn2, Atxn2l, Atxn3, Atxn7l1, Atxn7l2, Atxn7l3, Atxn7l3b, AU040320, AU041133, Auh, Aup1, Aurka, Aurkaip1, Aurkb, Auts2, Avpi1, AW554918, Axdnd1, Axin1, Axl, AY074887, Azi2, Azin1, B230217C12Rik, B230307C23Rik,
B2m, B3galnt1, B3galnt2, B3gat3, B3glct, B3gnt2, B430305J03Rik, B4galnt1, B4galnt2, B4galnt4, B4galt1, B4galt3, B4galt4, B4galt5, B4galt6, B930094E09Rik, B9d2, Babam1, Babam2, Bach1, Bad, Bag1, Bag2, Bag4, Bag5,
Bahcc1, Bahd1, Baiap2, Baiap2l1, Bak1, Bambi, Banf1, Bank1, Banp, Bap1, Batf, Batf2, Batf3, Bax, Baz1a, Baz1b, Baz2b, BB014433, Bbc3, Bbip1, Bbof1, Bbs10, Bbs12, Bbs4, Bbs5,
Bbs9, Bbx, BC025920, BC029722, BC034090, BC035044, BC049762, Bcap29, Bcap31, Bcar3, Bcas1, Bcas3, Bcat2, Bccip, Bckdha, Bckdhb, Bckdk, Bcl10, Bcl11a, Bcl2, Bcl2a1a, Bcl2a1b, Bcl2a1c, Bcl2a1d, Bcl2l11,
Bcl2l12, Bcl2l14, Bcl2l2, Bcl3, Bcl7b, Bcl7c, Bcl9, Bclaf1, Bclaf3, Bco2, Bcorl1, Bcr, Bdh1, Bdp1, Becn1, Bend6, Best1, Best3, Bet1l, Bfar, Bfsp2, Bhlhe40, Bhlhe41, Bicdl1, Bid,
Bin1, Bin2, Bin3, Birc2, Birc3, Birc5, Birc6, Bivm, Blcap, Blmh, Blnk, Bloc1s1, Bloc1s2, Bloc1s3, Bloc1s5, Bloc1s6, Bltp1, Bltp3b, Blvra, Blvrb, Bmal1, Bmf, Bmi1, Bmp2k, Bmp8a,
Bmp8b, Bmpr2, Bms1, Bmyc, Bnc2, Bnip1, Bnip2, Bnip3, Bnip3l, Bnip5, Bod1l, Bola1, Bola2, Bola3, Bop1, Bora, Borcs7, Bpi, Bpifa3, Bpifb4, Bpnt1, Bpnt2, Bptf, Braf, Brap,
Brat1, Brca1, Brca2, Brcc3, Brd1, Brd2, Brd4, Brd7, Brd8, Brd9, Brf2, Bri3bp, Brip1, Brix1, Brk1, Brme1, Brms1, Brms1l, Brox, Brpf1, Brsk2, Bscl2, Bsdc1, Bsg, Bst1,
Bst2, Btaf1, Btbd1, Btbd10, Btbd16, Btbd17, Btbd19, Btbd2, Btbd6, Btbd7, Btbd8, Btbd9, Btf3, Btf3l4, Btg1, Btg2, Btg3, Btg4, Btk, Btla, Bub1, Bub1b, Bub3, Bud13, Bud23,
Bud31, Bysl, Bzw1, Bzw2, C130050O18Rik, C1d, C1galt1, C1qa, C1qb, C1qc, C1qtnf12, C2cd2, C2cd3, C2cd5, C3, C3ar1, C5ar1, C5ar2, C730034F03Rik, C8g, Ca13, Ca14, Ca7, Ca9, Caap1,
Cab39, Cab39l, Cables2, Cabp1, Cabyr, Cacfd1, Cacna1a, Cacna1b, Cacna1h, Cacna1s, Cacna2d4, Cacnb1, Cacul1, Cacybp, Cad, Cadm1, Cadm3, Cadm4, Cage1, Calcrl, Calhm5, Calhm6, Calm1, Calm2, Calm3,
Calr, Calr4, Calu, Camk2a, Camk2d, Camk2g, Camk2n2, Camkk2, Caml, Camp, Camsap1, Camsap2, Camta1, Cand1, Canx, Cap1, Capn10, Capn2, Capn5, Capns1, Caprin1, Caprin2, Capstert, Capza1, Capza2,
Capzb, Card19, Card6, Card9, Carf, Carhsp1, Carinh, Carmil1, Cars1, Cars2, Casc3, Casd1, Cask, Caskin2, Casp1, Casp12, Casp2, Casp3, Casp4, Casp6, Casp8, Casp8ap2, Casp9, Casr, Cass4,
Cast, Castor1, Cat, Catip, Catsper2, Cbarp, Cbfa2t3, Cbfb, Cbl, Cblb, Cblc, Cbll1, Cbln3, Cbr1, Cbr3, Cbr4, Cbs, Cbx1, Cbx5, Cbx8, Cc2d1a, Cc2d1b, Ccar1, Ccar2, Ccdc106,
Ccdc107, Ccdc112, Ccdc117, Ccdc12, Ccdc122, Ccdc124, Ccdc126, Ccdc127, Ccdc13, Ccdc134, Ccdc137, Ccdc138, Ccdc148, Ccdc15, Ccdc150, Ccdc154, Ccdc157, Ccdc158, Ccdc162, Ccdc163, Ccdc167, Ccdc17, Ccdc171, Ccdc174, Ccdc18,
Ccdc180, Ccdc181, Ccdc186, Ccdc191, Ccdc28a, Ccdc28b, Ccdc30, Ccdc34, Ccdc38, Ccdc40, Ccdc43, Ccdc47, Ccdc50, Ccdc51, Ccdc57, Ccdc59, Ccdc6, Ccdc61, Ccdc62, Ccdc63, Ccdc71, Ccdc73, Ccdc77, Ccdc85b, Ccdc86,
Ccdc88a, Ccdc88b, Ccdc88c, Ccdc9, Ccdc90b, Ccdc93, Ccdc97, Ccl12, Ccl17, Ccl2, Ccl22, Ccl24, Ccl25, Ccl26, Ccl3, Ccl4, Ccl5, Ccl6, Ccl7, Ccl8, Ccl9, Ccm2, Ccn2, Ccna1, Ccnb1,
Ccnb2, Ccnc, Ccnd1, Ccnd2, Ccnd3, Ccndbp1, Ccne2, Ccnf, Ccng1, Ccng2, Ccnh, Ccni, Ccnk, Ccnl1, Ccnl2, Ccno, Ccnt1, Ccnt2, Ccny, Ccnyl1, Ccpg1, Ccr1, Ccr3, Ccr5, Ccr7,
Ccr9, Ccrl2, Ccsap, Ccser2, Cct2, Cct3, Cct4, Cct5, Cct6b, Cct8, Ccz1, Cd14, Cd151, Cd160, Cd163, Cd164, Cd180, Cd1d1, Cd200r4, Cd209e, Cd226, Cd244a, Cd274, Cd2ap, Cd2bp2,
Cd300a, Cd300c2, Cd300lb, Cd300ld, Cd300ld3, Cd300lf, Cd33, Cd34, Cd36, Cd37, Cd4, Cd40, Cd44, Cd46, Cd47, Cd48, Cd5, Cd52, Cd53, Cd68, Cd69, Cd72, Cd74, Cd80, Cd81,
Cd82, Cd84, Cd86, Cd8a, Cd93, Cdadc1, Cdan1, Cdc123, Cdc14a, Cdc16, Cdc25a, Cdc26, Cdc34, Cdc37, Cdc37l1, Cdc40, Cdc42, Cdc42bpb, Cdc42ep2, Cdc42ep3, Cdc42ep4, Cdc42ep5, Cdc42se1, Cdc42se2, Cdc50a,
Cdc7, Cdc73, Cdca2, Cdca3, Cdca4, Cdca5, Cdca7l, Cdh17, Cdh23, Cdh24, Cdh4, Cdip1, Cdipt, Cdiptos, Cdk1, Cdk10, Cdk11b, Cdk12, Cdk13, Cdk14, Cdk16, Cdk18, Cdk19, Cdk20, Cdk2ap1,
Cdk4, Cdk5, Cdk5r1, Cdk5rap1, Cdk5rap3, Cdk6, Cdk8, Cdk9, Cdkal1, Cdkl1, Cdkl2, Cdkl3, Cdkl4, Cdkn1a, Cdkn2a, Cdkn2aip, Cdkn2b, Cdkn2d, Cdkn3, Cdnf, Cdo1, Cdpf1, Cdr2, Cds1, Cdt1,
Cdv3, Cdyl, Cdyl2, Cebpa, Cebpd, Cebpg, Cebpz, Cebpzos, Celf2, Celf5, Celf6, Celsr3, Cenatac, Cend1, Cenpa, Cenpk, Cenpm, Cenpo, Cenps, Cenpt, Cenpu, Cenpv, Cenpw, Cenpx, Cep104,
Cep112, Cep120, Cep126, Cep128, Cep131, Cep135, Cep152, Cep170, Cep19, Cep192, Cep20, Cep250, Cep290, Cep295, Cep350, Cep44, Cep55, Cep57, Cep57l1, Cep63, Cep68, Cep70, Cep72, Cep76, Cep78,
Cep83, Cep95, Cept1, Cerk, Cers2, Cers3, Cers5, Cers6, Cert1, Cetn1, Cetn3, Cetn4, Cfap126, Cfap161, Cfap184, Cfap20, Cfap210, Cfap251, Cfap298, Cfap299, Cfap410, Cfap45, Cfap52, Cfap54, Cfap57,
Cfap58, Cfap74, Cfap77, Cfap97, Cfap97d1, Cfb, Cfdp1, Cfh, Cfl1, Cfl2, Cflar, Cfp, Cgas, Cggbp1, Cgn, Cgrrf1, Chac1, Chadl, Chaf1a, Chchd1, Chchd2, Chchd2l2, Chchd3, Chchd4, Chchd5,
Chchd6, Chchd7, Chd1, Chd1l, Chd2, Chd4, Chd6, Chd7, Chd9, Chek2, Cherp, Chfr, Chic2, Chid1, Chit1, Chka, Chkb, Chmp1a, Chmp1b2, Chmp2a, Chmp4b, Chmp5, Chmp6, Chmp7, Chordc1,
Chp1, Chpf, Chpf2, Chrac1, Chrm3, Chrm4, Chrna1, Chrna10, Chrnb1, Chrnd, Chst10, Chst11, Chst12, Chst13, Chst15, Chst3, Chsy1, Chtf8, Chtop, Chuk, Churc1, Ciao2b, Ciao3, Ciapin1, Ciart,
Cib1, Cic, Ciita, Cilk1, Cimip2b, Cimip3, Cimip5, Cinp, Cip2a, Cipc, Cirbp, Cirsr, Cisd2, Cisd3, Cish, Cited2, Ciz1, Ckap4, Ckap5, Ckb, Ckmt1, Clasp1, Clasrp, Clcc1, Clcn2,
Clcn3, Clcn4, Clcn6, Clcn7, Cldn12, Cldnd1, Clec12a, Clec16a, Clec18a, Clec1b, Clec2d, Clec2h, Clec3b, Clec4a1, Clec4a2, Clec4a3, Clec4a4, Clec4b1, Clec4b2, Clec4d, Clec4g, Clec5a, Clec7a, Clec9a, Clhc1,
Clic1, Clic4, Clic5, Clint1, Clip1, Clip2, Clk1, Clk2, Clk3, Clk4, Cln3, Cln8, Clns1a, Clock, Clp1, Clptm1l, Clspn, Clstn3, Clta, Cltb, Cltc, Cluh, Clvs1, Clybl, Cmah,
Cmas, Cmc1, Cmc4, Cmip, Cmklr1, Cmpk1, Cmpk2, Cmss1, Cmtm1, Cmtm3, Cmtm6, Cmtm7, Cmtm8, Cmtr1, Cmtr2, Cmya5, CN725425, Cnbd2, Cnbp, Cndp2, Cnep1r1, Cnga3, Cnih4, Cnksr3, Cnn3,
Cnnm2, Cnnm4, Cnot1, Cnot10, Cnot11, Cnot12, Cnot2, Cnot3, Cnot4, Cnot6l, Cnot7, Cnot8, Cnp, Cnppd1, Cnpy2, Cnpy3, Cnpy4, Cnr2, Cnrip1, Cnst, Cntd1, Cntfr, Cntln, Cntrl, Cntrob,
Coa3, Coa4, Coa5, Coa6, Coa7, Coa8, Coasy, Cobll1, Cog1, Cog2, Cog3, Cog4, Cog5, Cog6, Cog8, Col11a2, Col15a1, Col19a1, Col27a1, Col6a5, Col9a3, Colgalt1, Colq, Commd1, Commd10,
Commd1b, Commd2, Commd3, Commd4, Commd6, Commd7, Commd8, Commd9, Comtd1, Cop1, Copa, Copb1, Copb2, Cope, Copg1, Coprs, Cops2, Cops3, Cops4, Cops5, Cops6, Cops7a, Cops7b, Cops8, Cops9,
Copz1, Copz2, Coq10b, Coq2, Coq3, Coq4, Coq5, Coq6, Coq8a, Coq8b, Coq9, Coro1a, Coro1b, Coro1c, Coro2a, Coro2b, Cotl1, Cox10, Cox11, Cox15, Cox16, Cox17, Cox18, Cox19, Cox20,
Cox4i1, Cox5a, Cox5b, Cox5b-ps, Cox6a1, Cox6c, Cox7a1, Cox7a2, Cox7c, Cox8a, Coxfa4, Cp, Cpa1, Cpa6, Cpap, Cpd, Cpe, Cpeb1, Cpeb2, Cpeb3, Cpeb4, Cplane1, Cplane2, Cplx3, Cpne1,
Cpne3, Cpne8, Cpne9, Cpox, Cpq, Cpsf2, Cpsf3, Cpsf6, Cpsf7, Cpt2, Cptp, Cpxm1, Cr1l, Cracr2a, Cracr2b, Cramp1, Crat, Crbn, Crcp, Crct1, Creb1, Creb3, Creb3l2, Creb5, Crebl2,
Crebrf, Crebzf, Creg1, Creg2, Creld1, Crem, Crim1, Cript, Crk, Crkl, Crlf2, Crlf3, Crls1, Crnkl1, Crot, Crppa, Crtc1, Crtc2, Crxos, Cry1, Cry2, Cryba4, Crybb3, Crybg2, Crygn,
Cryz, Cryzl1, Cs, Csde1, Cse1l, Csf1, Csf1r, Csf2, Csf2ra, Csf2rb, Csf2rb2, Csf3r, Csgalnact1, Csgalnact2, Csk, Csn3, Csnk1a1, Csnk1d, Csnk1g1, Csnk1g2, Csnk2a1, Cspp1, Csrnp1, Csrnp2, Csrp1,
Cst3, Cst7, Cst8, Cstad, Cstf1, Cstf3, Ctbp1, Ctbp2, Ctbs, Ctc1, Ctcf, Ctdnep1, Ctdp1, Ctdsp1, Ctdspl2, Cth, Ctif, Ctla2b, Ctla4, Ctnnal1, Ctnnb1, Ctnnbl1, Ctnnd1, Ctps1, Ctps2,
Ctr9, Ctrc, Ctsa, Ctsb, Ctsc, Ctsd, Ctsh, Ctsk, Ctso, Ctss, Ctsz, Cttn, Cttnbp2nl, Ctu2, Ctxn1, Cuedc1, Cuedc2, Cul1, Cul2, Cul3, Cul4a, Cul4b, Cul5, Cul9, Cuta,
Cutc, Cux1, Cwc22, Cwc25, Cwc27, Cwf19l1, Cwf19l2, Cxcl10, Cxcl11, Cxcl14, Cxcl16, Cxcl2, Cxcl9, Cxcr4, Cxxc1, Cyb561, Cyb561a3, Cyb561d1, Cyb561d2, Cyb5a, Cyb5d1, Cyb5d2, Cyb5r1, Cyba, Cybb,
Cybc1, Cycs, Cyfip1, Cyhr1, Cyld, Cyp20a1, Cyp27a1, Cyp2d10, Cyp2s1, Cyp2u1, Cyp39a1, Cyp4f18, Cyp4v3, Cyp51, Cyp7b1, Cyren, Cyria, Cyrib, Cysltr1, Cystm1, Cyth1, Cyth2, Cyth4, Cytip, Czib,
D16Ertd472e, D2hgdh, D3Ertd751e, D5Ertd579e, D630036H23Rik, D630045J12Rik, D8Ertd738e, D930048N14Rik, Daam1, Daam2, Dab2, Dab2ip, Dad1, Dag1, Dagla, Dap, Dap3, Dapk3, Dapp1, Daxx, Dazap1, Dazap2, Dbf4, Dbi, Dbil5,
Dbn1, Dbndd2, Dbnl, Dbp, Dbr1, Dbt, Dcaf1, Dcaf10, Dcaf11, Dcaf12, Dcaf13, Dcaf17, Dcaf5, Dcaf6, Dcaf7, Dcaf8, Dcakd, Dcdc2a, Dchs1, Dck, Dclre1a, Dclre1c, Dcp1a, Dcp1b, Dcp2,
Dcph1, Dcps, Dcstamp, Dctd, Dctn1, Dctn4, Dctn5, Dctn6, Dcun1d1, Dcun1d3, Dcun1d5, Ddb1, Ddc, Ddhd1, Ddhd2, Ddi2, Ddias, Ddit3, Ddit4, Ddit4l, Ddost, Ddr1, Ddrgk1, Ddt, Ddx10,
Ddx17, Ddx19a, Ddx19b, Ddx20, Ddx21, Ddx23, Ddx24, Ddx27, Ddx31, Ddx39a, Ddx3x, Ddx4, Ddx42, Ddx46, Ddx47, Ddx49, Ddx50, Ddx51, Ddx52, Ddx54, Ddx55, Ddx56, Ddx6, Ddx60, Deaf1,
Decr1, Dedd, Def8, Defb34, Degs1, Degs1l, Dek, Dele1, Dennd10, Dennd1a, Dennd1b, Dennd1c, Dennd2c, Dennd2d, Dennd4a, Dennd4b, Dennd4c, Dennd5a, Dennd6a, Denr, Depdc1b, Depdc7, Deptor, Derl1, Derl2,
Derl3, Derpc, Desi1, Det1, Dffb, Dgat1, Dgat2, Dgkd, Dgkg, Dgkq, Dgkz, Dglucy, Dguok, Dhcr24, Dhcr7, Dhdh, Dhfr, Dhodh, Dhps, Dhrs1, Dhrs11, Dhrs13, Dhrs3, Dhrs9, Dhtkd1,
Dhx15, Dhx16, Dhx29, Dhx30, Dhx32, Dhx34, Dhx35, Dhx36, Dhx37, Dhx38, Dhx40, Dhx58, Dhx9, Diablo, Diaph1, Diaph2, Dido1, Dip2a, Dip2b, Dip2c, Dipk1a, Dipk1b, Dipk2a, Dis3l, Dis3l2,
Disc1, Disp1, Dixdc1, Dkc1, Dlat, Dld, Dlg1, Dlgap4, Dll1, Dll3, Dlst, Dlx1, Dlx4, Dmac2, Dmac2l, Dmap1, Dmpk, Dmrta2, Dmrtb1, Dmtf1, Dmwd, Dmxl1, Dmxl2, Dna2, Dnaaf1,
Dnaaf10, Dnaaf2, Dnaaf5, Dnaaf8, Dnah17, Dnai1, Dnai4, Dnaja1, Dnaja2, Dnaja3, Dnajb1, Dnajb11, Dnajb12, Dnajb13, Dnajb14, Dnajb2, Dnajb4, Dnajb5, Dnajb6, Dnajb9, Dnajc1, Dnajc10, Dnajc11, Dnajc12, Dnajc13,
Dnajc14, Dnajc16, Dnajc17, Dnajc19, Dnajc2, Dnajc24, Dnajc27, Dnajc3, Dnajc5, Dnajc7, Dnajc8, Dnali1, Dnase1l1, Dnase2a, Dnhd1, Dnlz, Dnm1, Dnm2, Dnm3, Dnmt1, Dnmt3a, Dnmt3l, Dnpep, Dnph1, Dnttip1,
Dnttip2, Dock1, Dock10, Dock11, Dock2, Dock3, Dock4, Dock8, Dock9, Dohh, Dok2, Dok3, Dok6, Dolk, Donson, Dop1a, Dot1l, Dpagt1, Dpcd, Dpep2, Dpf1, Dph1, Dph3, Dph5, Dph6,
Dph7, Dpm1, Dpm3, Dpp3, Dpp7, Dpp8, Dpy19l1, Dpy19l4, Dpy30, Dpysl2, Dpysl5, Dqx1, Dr1, Dram1, Dram2, Drap1, Drc3, Drc8, Drg1, Drg2, Drosha, Drp2, Dscc1, Dsn1, Dsp,
Dst, Dstyk, Dtd2, Dtnb, Dtnbp1, Dtwd1, Dtx2, Dtx3l, Dtx4, Dtymk, Dus1l, Dus2, Dus4l, Dusp1, Dusp10, Dusp11, Dusp12, Dusp13, Dusp14, Dusp16, Dusp18, Dusp2, Dusp22, Dusp28, Dusp3,
Dusp4, Dusp5, Dusp6, Dusp7, Dusp8, Dut, Dux, Duxf4, Dydc1, Dym, Dync1h1, Dync1i2, Dync1li1, Dync2h1, Dync2li1, Dynll1, Dynlrb1, Dynlrb2, Dynlt1, Dynlt2b, Dynlt4, Dynlt5, Dyrk1a, Dyrk1b, Dyrk2,
Dyrk4, Dzip3, E030018B13Rik, E030030I06Rik, E2f1, E2f3, E2f4, E2f5, E2f6, E2f7, E2f8, E4f1, Eaf1, Eaf2, Eapp, Ebag9, Ebf1, Ebf2, Ebi3, Ebna1bp2, Ebpl, Ecd, Ece1, Ece2, Ecel1,
Ech1, Echdc1, Echdc2, Echdc3, Echs1, Eci1, Eci2, Eci3, Ecm1, Ecpas, Ecscr, Ecsit, Edc3, Edc4, Edem1, Edem2, Edem3, Edf1, Edn1, Eed, Eef1a1, Eef1akmt1, Eef1akmt2, Eef1akmt3, Eef1akmt4,
Eef1b2, Eef1d, Eef1g, Eef2, Eef2k, Eef2kmt, Eefsec, Eeig1, Eeig2, Eepd1, Efcab14, Efcab3, Efcab6, Efcab9, Efemp2, Efhb, Efhd2, Efl1, Efna3, Efnb1, Efnb2, Efr3a, Egf, Egln1, Egln2,
Egr2, Ehbp1, Ehd1, Ehd4, Ehf, Ehmt1, Eid1, Eid2, Eif1, Eif1a, Eif1ad, Eif1ax, Eif1b, Eif2a, Eif2ak1, Eif2ak2, Eif2ak3, Eif2ak4, Eif2b1, Eif2b4, Eif2b5, Eif2s1, Eif2s2, Eif2s3x, Eif3a,
Eif3b, Eif3c, Eif3d, Eif3e, Eif3f, Eif3h, Eif3j1, Eif3k, Eif3l, Eif4a1, Eif4a2, Eif4a3, Eif4b, Eif4e, Eif4e2, Eif4ebp1, Eif4ebp2, Eif4enif1, Eif4g1, Eif4g2, Eif4g3, Eif4h, Eif5, Eif5a, Eif5a2,
Eif5b, Eif6, Elac1, Elapor1, Elavl1, Elavl2, Elavl4, Elf1, Elf2, Elf4, Elf5, Elk3, Elk4, Ell, Ell2, Ell3, Elmo1, Elmo2, Elmod2, Eloa, Eloc, Elovl1, Elovl2, Elovl5, Elovl6,
Elp1, Elp2, Elp4, Elp5, Elp6, Emb, Emc1, Emc10, Emc2, Emc3, Emc7, Emc8, Emc9, Eme1, Eme2, Emg1, Emid1, Eml3, Eml4, Eml6, Emp1, Emp3, Emsy, Enah, Enc1,
Endod1, Endog, Endov, Engase, Enkur, Eno1, Eno2, Eno4, Enoph1, Enox2, Enpp1, Enpp5, Ensa, Enthd1, Entpd1, Entpd5, Entpd6, Entpd7, Entr1, Entrep3, Eny2, Eogt, Ep300, Ep400, Epb41,
Epb41l1, Epb41l4b, Epc1, Epc2, Epg5, Epha10, Epha2, Epha3, Epha7, Ephb2, Ephx3, Ephx4, Epm2a, Epm2aip1, Epn1, Epo, Epop, Eprs1, Eps15, Eps15l1, Eps8, Epsti1, Eral1, Erap1, Erbin,
Erc1, Ercc1, Ercc2, Ercc3, Ercc5, Ercc6l, Ercc6l2, Ercc8, Erg28, Ergic1, Ergic2, Ergic3, Erh, Eri3, Erich1, Erich3, Erlec1, Erlin1, Erlin2, Ermp1, Ern1, Ero1a, Ero1b, Erp27, Erp29,
Erp44, Esco1, Esd, Esr1, Esrp1, Esrra, Esyt1, Esyt2, Esyt3, Etaa1, Etf1, Etfa, Etfb, Etfbkmt, Etnk1, Ets1, Etv1, Etv4, Etv5, Etv6, Eva1b, Evi2a, Evi2b, Evi5, Evi5l,
Evl, Ewsr1, Exd1, Exo1, Exo5, Exoc2, Exoc3, Exoc3l4, Exoc5, Exoc6, Exoc6b, Exoc7, Exoc8, Exosc1, Exosc2, Exosc3, Exosc4, Exosc5, Exosc7, Exosc8, Exosc9, Ext1, Ext2, Extl2, Extl3,
Eya1, Eya3, Ezh1, Ezh2, Ezr, F10, F2r, F3, F5, F8, F8a, F930015N05Rik, F930017D23Rik, Fa2h, Faap100, Faap20, Fabp9, Fadd, Fads2, Fads3, Faf1, Faf2, Fahd1, Fahd2a, Faiml,
Fam107b, Fam110a, Fam110b, Fam111a, Fam114a1, Fam114a2, Fam117b, Fam120a, Fam120b, Fam120c, Fam131a, Fam13a, Fam13b, Fam149b, Fam151b, Fam161a, Fam161b, Fam162a, Fam162b, Fam168a, Fam168b, Fam171a2, Fam171b, Fam174a, Fam174c,
Fam178b, Fam184a, Fam186a, Fam187b, Fam193a, Fam204a, Fam209, Fam20a, Fam20b, Fam20c, Fam216a, Fam217b, Fam219a, Fam219b, Fam221a, Fam222a, Fam222b, Fam227b, Fam228a, Fam228b, Fam229b, Fam234a, Fam234b, Fam240a, Fam32a,
Fam3c, Fam43a, Fam50a, Fam53a, Fam53b, Fam53c, Fam72a, Fam76b, Fam81a, Fam8a1, Fam90a1b, Fam91a1, Fanca, Fancb, Fancc, Fancd2, Fancf, Fanci, Fancl, Far1, Farp1, Farp2, Fars2, Farsa, Fas,
Fasn, Fastk, Fastkd1, Fastkd2, Fastkd3, Fat1, Fat2, Fau, Fbh1, Fbl, Fblim1, Fbrsl1, Fbxl14, Fbxl15, Fbxl17, Fbxl19, Fbxl2, Fbxl3, Fbxl4, Fbxl5, Fbxl6, Fbxl9, Fbxo11, Fbxo21, Fbxo24,
Fbxo25, Fbxo27, Fbxo28, Fbxo3, Fbxo30, Fbxo31, Fbxo32, Fbxo33, Fbxo34, Fbxo36, Fbxo39, Fbxo4, Fbxo40, Fbxo42, Fbxo43, Fbxo45, Fbxo46, Fbxo47, Fbxo48, Fbxo5, Fbxo6, Fbxo8, Fbxo9, Fbxw10, Fbxw11,
Fbxw17, Fbxw19, Fbxw2, Fbxw21, Fbxw4, Fbxw5, Fbxw7, Fbxw8, Fcer1a, Fcer1g, Fcf1, Fcgr1, Fcgr2b, Fcgr3, Fcgr4, Fcgrt, Fcho1, Fcho2, Fchsd2, Fcmr, Fcna, Fcrl1, Fcrl2, Fcrl5, Fcrla,
Fdft1, Fdps, Fdx2, Fdxacb1, Fdxr, Fech, Fem1a, Fem1b, Fem1c, Fen1, Fer, Fer1l4, Fer1l5, Fermt3, Ferry3, Fes, Fez2, Fgd2, Fgd3, Fgd4, Fgf13, Fgf14, Fgf18, Fgf2, Fgf20,
Fgf9, Fgfbp3, Fgfr1op2, Fgfr2, Fgfr3, Fggy, Fgl2, Fgr, Fh1, Fhad1, Fhdc1, Fhip1b, Fhip2a, Fhl3, Fhod1, Fhod3, Filip1, Filip1l, Fip1l1, Fis1, Fitm2, Fkbp15, Fkbp1a, Fkbp2, Fkbp4,
Fkbp5, Fkbp6, Fkbp7, Fkbp8, Flad1, Flcn, Fli1, Flna, Flnb, Flot1, Flrt2, Flt3l, Flt4, Flywch1, Fmc1, Fmn1, Fmn2, Fmnl1, Fmo5, Fmr1, Fn3k, Fnbp1, Fnbp1l, Fnbp4, Fndc3a,
Fndc3b, Fndc7, Fnip2, Fntb, Focad, Fos, Fosl1, Fosl2, Foxa1, Foxf1, Foxj3, Foxk2, Foxm1, Foxn2, Foxo3, Foxp1, Foxp4, Foxred1, Foxred2, Fpgs, Fpgt, Fpr1, Fpr2, Fpr3, Fra10ac1,
Frat1, Frg2f1, Frmd4a, Frmd4b, Frmd5, Frmd6, Frs2, Frs3, Fryl, Fsbp, Fscn1, Fscn2, Fsd1l, Fsip2, Fstl3, Fth1, Ftl1, Fto, Ftsj3, Fubp1, Fubp3, Fuca1, Fuca2, Fundc2, Furin,
Fus, Fut7, Fut8, Fxn, Fxr1, Fxr2, Fxyd5, Fyb1, Fyco1, Fyn, Fyttd1, Fzd1, Fzd3, Fzd4, Fzd7, Fzr1, G2e3, G3bp1, G3bp2, G6pdx, Gaa, Gab2, Gabarapl2, Gabpa, Gabpb1,
Gabpb2, Gabrg1, Gad2, Gadd45a, Gadd45b, Gadd45g, Gak, Gal, Galk1, Galk2, Galns, Galnt1, Galnt10, Galnt11, Galnt2, Galnt3, Galnt6, Galnt9, Galt, Gan, Ganab, Ganc, Gapdh, Gapt, Gapvd1,
Gar1, Garin1b, Garin5a, Garnl3, Gars1, Gart, Gas2, Gas2l1, Gas2l3, Gas7, Gask1b, Gata4, Gatad2a, Gatad2b, Gatb, Gatc, Gatd1, Gatm, Gba1, Gba2, Gbe1, Gbf1, Gbgt1, Gbp2, Gbp4,
Gbp5, Gbp6, Gbp7, Gbp8, Gbp9, Gca, Gcc1, Gcc2, Gcdh, Gchfr, Gckr, Gclm, Gcn1, Gcnt1, Gcsam, Gcsh, Gda, Gdap2, Gdf2, Gdf9, Gdi1, Gdi2, Gdpd3, Gdpd5, Gdpgp1,
Gemin2, Gemin4, Gemin7, Gen1, Gfer, Gfi1b, Gfm2, Gfod1, Gfod2, Gfpt1, Gfus, Gga3, Ggact, Ggct, Ggh, Ggnbp1, Ggnbp2, Ggps1, Ggt1, Ggta1, Ghitm, Ghsr, Gid4, Gid8, Gigyf2,
Gimap6, Gin1, Ginm1, Gins1, Gins3, Gipc2, Git1, Git2, Gje1, Gk, Gk5, Gla, Glb1l, Glcci1, Glce, Gle1, Glg1, Glipr1, Glmn, Glo1, Glod4, Glp1r, Glrp1, Glrx, Glrx5,
Gls, Gls2, Glt6d2, Glt8d2, Glud1, Glul, Glyr1, Gm10032, Gm10160, Gm10190, Gm10217, Gm10306, Gm10382, Gm10384, Gm10392, Gm10401, Gm10521, Gm10549, Gm10642, Gm10645, Gm10699, Gm10715, Gm10717, Gm10718, Gm10719,
Gm10720, Gm10722, Gm10840, Gm10941, Gm10961, Gm10974, Gm11110, Gm11146, Gm11168, Gm11175, Gm11214, Gm12185, Gm12253, Gm12887, Gm13889, Gm14137, Gm14548, Gm15446, Gm15557, Gm1587, Gm16181, Gm16253, Gm17268, Gm17324, Gm19345

Transcription factor: Irf3 (interferon regulatory factor 3)
